Gene set: noradrenergic neuron development (GO:0003358)
Species: Danio rerio
Database: FishEnrichr library GO Biological Process GeneRIF Predicted zscore
Set type: genes predicted for the term from their co-expression with genes already linked to it

Genes (108):
- sox2 (SRY-box transcription factor 2)
- shhb (sonic hedgehog signaling molecule b)
- notch3 (notch receptor 3)
- plod1a (procollagen-lysine, 2-oxoglutarate 5-dioxygenase 1a)
- ccndx (cyclin Dx)
- dbx1b (developing brain homeobox 1b)
- zbtb16a (zinc finger and BTB domain containing 16a)
- her1 (hairy-related 1)
- gli2a (GLI family zinc finger 2a)
- tnnt3a (troponin T type 3a (skeletal, fast))
- gata2a (GATA binding protein 2a)
- col18a1a (collagen type XVIII alpha 1 chain a)
- fbl (fibrillarin rRNA 2'-O-methyltransferase)
- sox11a (SRY-box transcription factor 11a)
- boc (BOC cell adhesion associated, oncogene regulated)
- meis3 (myeloid ecotropic viral integration site 3)
- lmx1ba (LIM homeobox transcription factor 1, beta a)
- vangl2 (VANGL planar cell polarity protein 2)
- rps19 (ribosomal protein S19)
- rpl36 (ribosomal protein L36)
- naca (nascent polypeptide associated complex subunit alpha)
- her2 (hairy-related 2)
- ptmab (prothymosin alpha b)
- hes6 (hes family bHLH transcription factor 6)
- crabp2a (cellular retinoic acid binding protein 2, a)
- cdk1 (cyclin dependent kinase 1)
- pitx3 (paired-like homeodomain 3)
- prim1 (DNA primase subunit 1)
- cav3 (caveolin 3)
- cdh2 (cadherin 2, type 1, N-cadherin (neuronal))
- foxc1a (forkhead box C1a)
- dld (deltaD)
- olig4 (oligodendrocyte transcription factor 4)
- her8a (hairy-related 8a)
- nkx2.7 (NK2 transcription factor related 7)
- id1 (inhibitor of DNA binding 1, HLH protein)
- alcamb (activated leukocyte cell adhesion molecule b)
- pbx4 (pre-B-cell leukemia transcription factor 4)
- carm1 (coactivator associated arginine methyltransferase 1)
- ajuba (ajuba LIM protein)
- selenoh (selenoprotein H)
- igf2bp1 (insulin like growth factor 2 mRNA binding protein 1)
- nkx6-1 (NK6 homeobox 1)
- greb1 (growth regulating estrogen receptor binding 1)
- nog1 (noggin 1)
- ryk (receptor like tyrosine kinase)
- gli1 (GLI family zinc finger 1)
- sulf1 (sulfatase 1)
- mdka (midkine a)
- hoxb1a (homeobox B1a)
- otpb (orthopedia homeobox b)
- six3b (SIX homeobox 3b)
- tfap2a (transcription factor AP-2 alpha)
- rpl22 (ribosomal protein L22)
- nkx6-2 (NK6 homeobox 2)
- ssrp1a (structure specific recognition protein 1a)
- msgn1 (mesogenin 1)
- ripply1 (ripply transcriptional repressor 1)
- ascl1a (achaete-scute family bHLH transcription factor 1a)
- tbx2a (T-box transcription factor 2a)
- yap1 (Yes1 associated transcriptional regulator)
- fgf3 (fibroblast growth factor 3)
- tnnt2c (troponin T2c, cardiac)
- cdx4 (caudal type homeobox 4)
- gar1 (GAR1 ribonucleoprotein)
- dla (deltaA)
- sec31a (SEC31 homolog A, COPII coat complex component)
- nr2f1a (nuclear receptor subfamily 2, group F, member 1a)
- gli2b (GLI family zinc finger 2b)
- arf1 (ARF GTPase 1)
- isl2a (ISL LIM homeobox 2a)
- e2f7 (E2F transcription factor 7)
- eif1axb (eukaryotic translation initiation factor 1A X-linked b)
- cyp26c1 (cytochrome P450 family 26 subfamily C member 1)
- smo (smoothened, frizzled class receptor)
- dpy30 (dpy-30 histone methyltransferase complex regulatory subunit)
- hoxd4a (homeobox D4a)
- ybx1 (Y box binding protein 1)
- sae1 (SUMO1 activating enzyme subunit 1)
- cemip2 (cell migration inducing hyaluronidase 2)
- fzd7a (frizzled class receptor 7a)
- wnt5b (wingless-type MMTV integration site family, member 5b)
- elavl1a (ELAV like RNA binding protein 1a)
- gbx2 (gastrulation brain homeobox 2)
- wls (Wnt ligand secretion mediator)
- smarca4a (SWI/SNF related BAF chromatin remodeling complex subunit ATPase 4a)
- dlx5a (distal-less homeobox 5a)
- ewsr1a (EWS RNA binding protein 1a)
- epha4a (eph receptor A4a)
- myf5 (myogenic factor 5)
- meox1 (mesenchyme homeobox 1)
- rax (retina and anterior neural fold homeobox)
- smad1 (SMAD family member 1)
- neurog1 (neurogenin 1)
- serpinh1b (serpin peptidase inhibitor, clade H (heat shock protein 47), member 1b)
- ascl1b (achaete-scute family bHLH transcription factor 1b)
- hes3 (hes family bHLH transcription factor 3)
- pcdh18b (protocadherin 18b)
- her12 (hairy-related 12)
- gpc4 (glypican 4)
- cdkn1ca (cyclin dependent kinase inhibitor 1Ca)
- fezf2 (FEZ family zinc finger 2)
- efnb2b (ephrin B2b)
- pcna (proliferating cell nuclear antigen)
- dhfr (dihydrofolate reductase)
- pmm2 (phosphomannomutase 2)
- arf5 (ADP-ribosylation factor 5)
- utp25 (UTP25 small subunit processor component)
